Phenotype: absent cartilage element in the branchial arch
Species: Xenopus laevis
Database: Xenbase phenotype annotations
Description: Absence of the cartilage element in the branchial arch.
Identifier: XPO:0103682
Synonyms: Missing cartilage element in the branchial arch

Genes whose perturbation gives this phenotype (2):
- bmpr1b.S (bone morphogenetic protein receptor type 1B S homeolog): morpholino injection PMID:26780949
- bmpr1b.L (bone morphogenetic protein receptor type 1B L homeolog): morpholino injection PMID:26780949
